determination of ventral identity (GO:0048264)
Danio rerio, FishEnrichr library GO Biological Process 2018

Set type: genes annotated to a Gene Ontology biological process

Genes (21):
robo3, ankrd6b, ift46, max, smad4a, acvr1l, acvrl1, smad5, gdf6a, bmp7a, admp, aida, twsg1b, bmp2b, ppp4cb, tll1, mgaa, bmp4, bmp1a, ppp4ca, chrd
